Organism: Homo sapiens
Source: Harmonizome dataset GeneSigDB Published Gene Signatures
Set type: PubMedID
Association: gene-PubMedID associations by PubMedID of publication reporting gene signature
Measurement: association by data aggregation

Genes (14):
- PHF14 (PHD finger protein 14)
- SMAD1 (SMAD family member 1)
- TMPO (thymopoietin)
- LMNB1 (lamin B1)
- HJV (hemojuvelin BMP co-receptor)
- NR2C2 (nuclear receptor subfamily 2 group C member 2)
- HAS2 (hyaluronan synthase 2)
- CCNB1 (cyclin B1)
- AVPR2 (arginine vasopressin receptor 2)
- SRSF8 (serine and arginine rich splicing factor 8)
- BHLHE41 (basic helix-loop-helix family member e41)
- ZNF599 (zinc finger protein 599)
- TOP2A (DNA topoisomerase II alpha)
- NR2F1 (nuclear receptor subfamily 2 group F member 1)

Gene list: 16357169-SuppTable3
Study: PMID:16357169
Link: http://genesigdb.org/genesigdb/signaturedetail.jsp?signatureId=16357169-SuppTable3
